# Viral_Bellodi-Privato09_58genes

Organism: Homo sapiens
Source: GeneSigDB
Tissue: Viral
Study organism: Human
Platform: Codelink_Human_Whole_Genome
Source paper: PMID 19893992, Table11

Table 1. Biological process categories and differentially identified expressed genes for all comparisons.

Genes (56):
IL3RA, CAMK2G, IKBKB, SPAM1, PMM1, TCF7, HSD17B4, PPP3CA, AKR1C4, TICAM2, SIRT2, PLCE1, RBX1, DAAM1, HPSE2, FZR1, NT5C, CHSY1, TRHR, GFUS, PSEN1, WNT10B, GALNT15, GLCE, ITGAV,
SLC8A1, GAD2, IL3, SOAT1, HEXB, NDST1, NDST3, NMNAT1, SETD7, TNFRSF10A, POLR1H, PRDX6, GALNTL5, NANS, MAN1C1, PHKG1, ALS2, CS, NEFM, SSR4, FN3K, GALNT18, DOT1L, GRM1, MTHFD1L,
CREBBP, IFNAR1, TBK1, PRKAR1B, MCCC2, AUH
